Transcription factor: VDR (vitamin D receptor)
Species: Homo sapiens
Database: ChEA3, ARCHS4 co-expression library
Content: the 300 genes whose expression follows the factor's most closely across public RNA-seq samples

Co-expressed genes (300):
ANPEP MISP GPA33 ST14 MYO1A LGALS4 PHGR1 BTNL3 CLCA1 CDX1 KRT20 ZBTB7B PRR15L CDHR5 ADAMDEC1 BTNL8 MOGAT2 TMIGD1 CDH17 MEP1A CDHR2 MUC13 CHP2 EPS8L3 CES2
GUCA2A SLC5A1 FURIN MYO1D PLCB3 ACE MVP GUCY2C NHERF4 HSD11B2 SI ZG16 SLC6A19 SLC10A2 AMN TSPAN8 PLS1 XPNPEP2 ENTPD8 SDCBP2 MAPK13 MGAT4B MEP1B LRP10 CLRN3
FABP2 FAM3D ACE2 GNA11 ENPEP DEFA6 CANT1 CDC42EP5 B3GNT3 HNF4G FUT3 SERINC2 ALDOB MGAM NLRP6 BAIAP2L2 PPP1R14D PRKCD GGT6 ACSL5 CPO ELMO3 MUC17 HHLA2 TMEM54
SLC7A9 DPEP1 DGAT1 STAT6 ANO9 CLDN7 ESRRA ST6GALNAC1 TM4SF20 VIL1 TMEM253 ATP8B1 SLC39A5 FXYD3 SBNO2 SPINK4 GUCA2B SQOR KLF5 APOBEC1 TMBIM1 SLC9A3 CTSZ NBL1 SLC13A2
MTMR11 ANXA11 SLC26A3 NAALADL1 IHH TMEM45B CHMP4B MAN2B1 TJP3 PRAP1 TRIM15 FOSL2 PKP3 SRC MST1R CD68 NFKB2 FABP6 KCNQ1 GBA3 ISX TDP2 DHRS11 TNIP1 SPINT1
CAPN1 MYH14 REG4 DNM2 CLCA4 SLC15A1 MYO15B PLA2G2A BCL3 MUC3A RBM47 CTSA CPT1A AOC1 ITLN2 LASP1 MALL CLDN3 TUBAL3 CBLC LAMP1 GRN LGALS9 ADGRG7 FABP1
RPS6KA1 VASP EPS8L2 NXPE4 IGHA2 PLB1 SECTM1 MGAT1 FERMT3 LYPD8 PTPRH CDX2 FCGBP CORO1B SLC36A1 GCNT3 ADTRP TLN1 ELF4 LRRC19 TNFRSF14 NR1I2 MAOA STAT3 EMILIN2
SH3BP1 VSIG2 USH1C TRPM4 MINK1 EHBP1L1 ZBED2 NIBAN2 HLA-DRB1 SLC43A2 CEBPB TM6SF2 PCK2 ZDHHC5 EFHD2 INF2 CLDN23 WDR1 SACK1E FCGRT TFF3 SLC7A7 RAPGEFL1 LRRC66 CASP5
PRR15 DEFA5 IL4R SLC15A3 PTK6 METRNL HEPH GAK CDKN2B TYMP PTPN18 NXPE1 PLXNB2 CNOT12 SLC23A1 RBP2 FBRS CLDN15 SLC9A1 CYP4F12 TRIM25 ARPC1B MUC2 IFI30 PLEKHO2
GK NHSL3 ARHGAP27 ARAP1 TNFRSF1A POF1B CEACAM1 SDF4 XDH ZNF185 RNF19B CAPN5 CCR1 SLC44A4 DSC2 EPCAM STXBP2 SIRPA BICDL2 RAPGEF1 RAB5C MTTP PBLD C5AR1 MS4A12
TCIRG1 MYH9 IL13RA1 SLC16A3 PPARD TICAM1 F13A1 FAM120A JUP CTSD IRF6 HNF4A HLA-A SLAMF8 NUCB1 TMEM238L TST PIGR CTSB ELOVL7 CREB3L3 COL17A1 TBC1D2 CEACAM5 VIPR1
FCER1G ABCD1 TAGLN2 MYO9B PTGS1 LIMA1 PSD4 TNFSF13 HCK SELENOP GPR160 ETS2 PRSS8 PTAFR CREG1 PACSIN2 PTPRJ TNFRSF1B ITGAX ABCC3 PPP1R18 RXRA CD151 TGFB1 MBD2
